microRNA set: DGKI
Species: Homo sapiens
Database: miEAA, miRTarBase mature

microRNAs (7):
- hsa-miR-7843-3p
- hsa-miR-7-2-3p
- hsa-miR-127-5p
- hsa-miR-26b-5p
- hsa-miR-7-1-3p
- hsa-miR-4786-3p
- hsa-miR-4635
